# DISULFIRAM

Organism: Homo sapiens
Source: DGIdb

Targets (43):
- ATAD5 (ATPase family AAA domain containing 5): DTC
- MTHFR (methylenetetrahydrofolate reductase): PharmGKB
- ALDH3A2 (aldehyde dehydrogenase 3 family member A2): TTD
- PLK1 (polo like kinase 1): DTC
- TPH2 (tryptophan hydroxylase 2): PharmGKB
- ANKK1 (ankyrin repeat and kinase domain containing 1): PharmGKB
- TSPO (translocator protein): NCI
- SLC6A3 (solute carrier family 6 member 3): PharmGKB
- CBFB (core-binding factor subunit beta): DTC
- HSD17B10 (hydroxysteroid 17-beta dehydrogenase 10): DTC
- MPHOSPH8 (M-phase phosphoprotein 8): DTC
- NFKB1 (nuclear factor kappa B subunit 1): DTC
- CYP1A2 (cytochrome P450 family 1 subfamily A member 2): DTC
- RUNX1 (RUNX family transcription factor 1): DTC
- KDM4A (lysine demethylase 4A): DTC
- AR (androgen receptor): DTC
- MTOR (mechanistic target of rapamycin kinase): DTC
- DRD2 (dopamine receptor D2): PharmGKB
- CYP3A4 (cytochrome P450 family 3 subfamily A member 4): DTC
- ABCB1 (ATP binding cassette subfamily B member 1): PharmGKB
- GFAP (glial fibrillary acidic protein): NCI
- ALDH3A1 (aldehyde dehydrogenase 3 family member A1): NCI
- GGT1 (gamma-glutamyltransferase 1): NCI
- ADRB2 (adrenoceptor beta 2): DTC
- SLC6A4 (solute carrier family 6 member 4): PharmGKB
- EHMT2 (euchromatic histone lysine methyltransferase 2): DTC
- PPARD (peroxisome proliferator activated receptor delta): DTC
- CBX1 (chromobox 1): DTC
- ADRA1A (adrenoceptor alpha 1A): PharmGKB
- HSP90AA1 (heat shock protein 90 alpha family class A member 1): DTC
- OPRD1 (opioid receptor delta 1): PharmGKB
- HPGD (15-hydroxyprostaglandin dehydrogenase): DTC
- RGS4 (regulator of G protein signaling 4): DTC
- CYP2C19 (cytochrome P450 family 2 subfamily C member 19): DTC
- CYP2C9 (cytochrome P450 family 2 subfamily C member 9): DTC
- AGTR1 (angiotensin II receptor type 1): DTC
- NFE2L2 (NFE2 like bZIP transcription factor 2): DTC
- GMNN (geminin DNA replication inhibitor): DTC
- VDR (vitamin D receptor): DTC
- DBH (dopamine beta-hydroxylase): PharmGKB
- ALDH1A1 (aldehyde dehydrogenase 1 family member A1): DTC
- ALDH2 (aldehyde dehydrogenase 2 family member): inhibitor; ChEMBL, TEND, TdgClinicalTrial
- THPO (thrombopoietin): DTC
